# SMN-SM PROTEIN COMPLEX

Organism: Homo sapiens
Source: Enrichr library COMPARTMENTS Curated 2025
Set type: proteins located in a subcellular compartment
Resource: https://compartments.jensenlab.org/Search

Genes (16):
- DDX20 (DEAD-box helicase 20)
- GEMIN2 (gem nuclear organelle associated protein 2)
- GEMIN4 (gem nuclear organelle associated protein 4)
- GEMIN5 (gem nuclear organelle associated protein 5)
- GEMIN6 (gem nuclear organelle associated protein 6)
- GEMIN7 (gem nuclear organelle associated protein 7)
- GEMIN8 (gem nuclear organelle associated protein 8)
- SMN1 (survival of motor neuron 1, telomeric)
- SMN2 (survival of motor neuron 2, centromeric)
- SNRPB (small nuclear ribonucleoprotein polypeptides B and B1)
- SNRPD2 (small nuclear ribonucleoprotein D2 polypeptide)
- SNRPD3 (small nuclear ribonucleoprotein D3 polypeptide)
- SNRPE (small nuclear ribonucleoprotein polypeptide E)
- SNRPF (small nuclear ribonucleoprotein polypeptide F)
- SNRPG (small nuclear ribonucleoprotein polypeptide G)
- SRFBP1 (serum response factor binding protein 1)
